# ZNF33A (zinc finger protein 33A)

Organism: Homo sapiens
Source: ChEA3, Enrichr query co-occurrence library
Content: the 300 genes that most often appear with the factor in gene lists submitted for enrichment analysis

Co-occurring genes (298):
NCOA3, ZNF33B, CHD9, BRWD1, LCOR, AKAP9, ZNF292, RFX7, HNRNPU, BAZ2B, PHF3, TNRC6B, ATRX, ANKRD12, ZNF91, EGR1, MDM2, PNISR, TRIM33, SRCAP, DMTF1, MBD1, PHIP, ZNF518A, GCC2,
JMJD1C, DST, KMT2A, ATM, AURKB, BHLHE40, CTDSP2, CREB1, VPS13A, LRIG1, PDPK1, BCLAF1, HHAT, MBNL1, ZNF644, ZBTB44, ZNF638, KMT2C, NFIB, HOOK1, ARID4A, RICTOR, INSL6, INO80D, KMT5B,
CREBRF, N4BP2L2, PTEN, PKN1, NKTR, INTS6, ZNF493, PIGU, RB1CC1, ARID4B, DDX17, TP53INP1, ZNF37A, ZNF260, BPTF, ZFP36L2, ARID5B, FOXP1, SENP7, SPAG9, PCMTD1, TRAF3, XRN1, ZNF148, OSBPL8,
MBTD1, CHD6, TIA1, DDR2, KLHL24, TET2, MTF2, VPS13C, LUC7L3, SREK1, DYRK1A, ZBTB41, KMT2E, EEA1, ZNF107, NFIA, FEM1C, ADNP, SERPINB8, FAR1, RAD50, PIK3R1, NFAT5, TCF7L2, KAT6B,
TTC14, HOOK2, LYST, ZMYM2, POLR1G, CHD1, RESF1, QSER1, ARHGAP5, ZBTB20, SMCHD1, MELTF, USP47, ZNF83, COLEC11, NF1, N4BP2, MDM4, FNBP1L, GNPDA1, EPC1, OGA, ZNF195, MYSM1, CCDC88A,
GOLGB1, ZNF302, THBS1, MIB1, CDK6, ZNF25, KLF6, PBX1, CHD2, ERBIN, SPAST, WAC, SYNE2, ASH1L, PXDN, REV3L, NSD1, PTPN18, SOS1, CCDC186, NR3C1, PTBP2, ZNF43, EFNA2, UBN2,
PIK3C2A, STAG2, NIPBL, SLC38A1, CHEK2, JMY, ZNF248, CFLAR, PNN, DICER1, SCAF11, ZNF451, CEP350, UBR3, SENP6, BLTP1, ITM2C, USP8, SKIL, MED13L, SRRM2, ZNF652, DDIT4, TAOK1, PRP4K,
AGO2, NCKAP1, TXNIP, RBM25, MATR3, KDM5B, RBL2, NEMF, ZNF84, TBL1XR1, TPR, PSIP1, RSF1, RO60, POGZ, CREBBP, ENAH, PRKCSH, CEP135, PPP1R12A, ZNF280D, ZNF268, KDM6B, EPRS1, CREBZF,
HELZ, PTPN4, ELK4, TLK1, PKN2, CASP8AP2, WNK1, BCL11A, IL6ST, MALAT1, ZKSCAN1, DNAJC10, EP300, FBXO11, ZNF708, PRRC2C, PLEKHA5, CLK4, ZMYND11, SLF2, RNF213, CENPF, KDM3A, SMG1, SETD2,
WSB1, PTP4A1, PPM1A, TOP2B, CD2AP, ZNF721, KLF12, RBM39, CHML, POLR1B, PTBP3, STXBP5, MED13, NUFIP2, TRIM8, ZFHX3, NIN, PRPF39, DCP2, MIS18BP1, RSRP1, PPIP5K2, ZRANB2, CLOCK, WDFY3,
TMEM106B, NPAT, SRSF11, AFF4, OXR1, AHNAK, BTG2, CCNT2, ZMAT3, HOOK3, OGT, FOS, ZBED5, MKLN1, RABGAP1L, ANKRD11, FZD9, ATF7IP, RNF146, ZFP36L1, BBX, AHCTF1, MACF1, MLF2, STK38L,
IRS2, RANBP2, ARID2, PDCD4, UPF2, PDS5B, PCF11, RORA, ZBTB38, RALGAPA1, SKIC3, ZNF507, NUCKS1, DBT, RBPJ, ICE2, CPEB4, AHR, FAM13B, PMAIP1, PRNP, TMF1, SIRT1
